Organism: Homo sapiens
Source: DSigDB
Evidence: kinase inhibitor profiling, GSK panel

Targets (1):
- ABL1 (ABL proto-oncogene 1, non-receptor tyrosine kinase): 12.0% of control activity at 1uM; 10.8% of control activity at 1uM; 9.73% of control activity at 1uM; 12.4% of control activity at 1uM

Compound: GW817394X
